# INDIGO

Organism: Homo sapiens
Source: Probes & Drugs

Targets (8):
- AHR (aryl hydrocarbon receptor): binding agent; biochemical pActivity 8.3; cellular pActivity 5.77
- ALDH1A1 (aldehyde dehydrogenase 1 family member A1): biochemical pActivity 5.5
- CCNE1 (cyclin E1): cellular pActivity 6.0
- CDK2 (cyclin dependent kinase 2): biochemical pActivity 4.16
- CTRB1 (chymotrypsinogen B1): biochemical pActivity 4.05
- MDH2 (malate dehydrogenase 2): biochemical pActivity 4.22
- SRC (SRC proto-oncogene, non-receptor tyrosine kinase): biochemical pActivity 4.55
- TDP1 (tyrosyl-DNA phosphodiesterase 1): biochemical pActivity 5.45
